long-chain fatty acid transmembrane transporter activity
Danio rerio, Gene Ontology annotations

Enables the transfer of a long-chain fatty acid from one side of a membrane to the other. A long-chain fatty acid has an aliphatic tail containing 13 to 22 carbons.

Identifier: GO:0005324
Parent terms: is a fatty acid transmembrane transporter activity
Aspect: molecular function
Evidence codes: IBA biological aspect of ancestor; ISS sequence or structural similarity

Genes annotated directly (3):
- abcd1 (ATP binding cassette subfamily D member 1): enables, ISS; IBA
- abcd4 (ATP binding cassette subfamily D member 4): enables, IBA
- ucp2 (uncoupling protein 2): enables, ISS
